Organism: Xenopus tropicalis
Source: Gene Ontology annotations
Aspect: biological process
Evidence codes: IEA electronic annotation

Genes annotated directly (3):
- lig3 (ligase III, DNA, ATP-dependent): acts upstream of or within, IEA
- msh6 (mutS homolog 6): acts upstream of or within, IEA
- parp3 (poly(ADP-ribose) polymerase family member 3): acts upstream of or within, IEA

Further genes annotated to more specific terms (21):
- acd (ACD shelterin complex subunit and telomerase recruitment factor)
- cgas (cyclic GMP-AMP synthase)
- cyren (cell cycle regulator of NHEJ)
- dffa (DNA fragmentation factor, 45kDa, alpha polypeptide)
- fancb (FA complementation group B)
- fignl1 (fidgetin-like 1)
- helb (helicase (DNA) B)
- klhl15 (kelch like family member 15)
- LOC100497907
- LOC101732237
- parpbp (PARP1 binding protein)
- plk1 (polo like kinase 1)
- polq (polymerase (DNA directed), theta)
- rmi2 (RecQ mediated genome instability 2)
- rtel1 (regulator of telomere elongation helicase 1)
- ten1 (TEN1 CST complex subunit)
- terf1 (telomeric repeat binding factor (NIMA-interacting) 1)
- terf2 (telomeric repeat binding factor 2)
- timeless (timeless circadian regulator)
- tipin (timeless interacting protein)
- tp53bp1 (tumor protein p53 binding protein 1)

GO term: negative regulation of DNA metabolic process
Any process that stops, prevents, or reduces the frequency, rate or extent of the chemical reactions and pathways involving DNA.
Identifier: GO:0051053
Synonyms: down regulation of DNA metabolic process; down-regulation of DNA metabolic process; downregulation of DNA metabolic process; negative regulation of DNA metabolism
Parent terms: is a negative regulation of macromolecule metabolic process; is a negative regulation of nucleobase-containing compound metabolic process; is a regulation of DNA metabolic process
Regulates: negatively regulates DNA metabolic process
Child terms with annotated genes: negative regulation of DNA replication (2); negative regulation of telomere maintenance (4); negative regulation of DNA repair (13); negative regulation of DNA recombination (14); negative regulation of DNA catabolic process (1); negative regulation of t-circle formation (1); negative regulation of DNA biosynthetic process (2)
